# chloride transport

Organism: Macaca mulatta
Source: Gene Ontology annotations
Aspect: biological process
Evidence codes: IBA biological aspect of ancestor; IEA electronic annotation

The directed movement of chloride into, out of or within a cell, or between cells, by means of some agent such as a transporter or pore.

Genes annotated directly (1):
- CLCN6 (chloride voltage-gated channel 6): involved in, IEA; IBA

Genes annotated directly: involved in, IEA (38):
- ANO1 (anoctamin 1)
- CFTR (CF transmembrane conductance regulator)
- CLCA1 (chloride channel accessory 1)
- CLCA2 (chloride channel accessory 2)
- CLCA4 (chloride channel accessory 4)
- CLCN3 (chloride voltage-gated channel 3)
- CLCN4 (chloride voltage-gated channel 4)
- CLCN5 (chloride voltage-gated channel 5)
- CLCN7 (chloride voltage-gated channel 7)
- CLCNKB (chloride voltage-gated channel Kb)
- CLNS1A (chloride nucleotide-sensitive channel 1A)
- GABRA1 (gamma-aminobutyric acid type A receptor subunit alpha1)
- GABRA2 (gamma-aminobutyric acid type A receptor subunit alpha2)
- GABRA3 (gamma-aminobutyric acid type A receptor subunit alpha3)
- GABRA4 (gamma-aminobutyric acid type A receptor subunit alpha4)
- GABRA5 (gamma-aminobutyric acid type A receptor subunit alpha5)
- GABRA6 (gamma-aminobutyric acid type A receptor subunit alpha6)
- GABRE (gamma-aminobutyric acid type A receptor subunit epsilon)
- GABRG1 (gamma-aminobutyric acid type A receptor subunit gamma1)
- GABRG2 (gamma-aminobutyric acid type A receptor subunit gamma2)
- GABRG3 (gamma-aminobutyric acid type A receptor subunit gamma3)
- GLRA1 (glycine receptor alpha 1)
- GLRA2 (glycine receptor alpha 2)
- GLRA3 (glycine receptor alpha 3)
- GLRB (glycine receptor beta)
- LOC715292 (calcium-activated chloride channel regulator 1-like)
- P2RX5 (purinergic receptor P2X 5)
- PACC1 (proton activated chloride channel 1)
- SLC18B1 (solute carrier family 18 member B1)
- SLC26A6 (solute carrier family 26 member 6)
- SLC26A7 (solute carrier family 26 member 7)
- SLC26A8 (solute carrier family 26 member 8)
- SLC26A9 (solute carrier family 26 member 9)
- SLC4A1 (solute carrier family 4 member 1)
- SLC5A8 (solute carrier family 5 member 8)
- SLC6A14 (solute carrier family 6 member 14)
- TTYH1 (tweety family member 1)
- TTYH3 (tweety family member 3)

Genes annotated directly: involved in, IBA (11):
- CLIC1 (chloride intracellular channel 1)
- CLIC2 (chloride intracellular channel 2)
- CLIC4 (chloride intracellular channel 4)
- CLIC5 (chloride intracellular channel 5)
- SLC12A1 (solute carrier family 12 member 1)
- SLC12A2 (solute carrier family 12 member 2)
- SLC12A3 (solute carrier family 12 member 3)
- SLC12A4 (solute carrier family 12 member 4)
- SLC12A5 (solute carrier family 12 member 5)
- SLC12A6 (solute carrier family 12 member 6)
- SLC12A7 (solute carrier family 12 member 7)

Genes annotated directly: involved in, IBA; IEA (5):
LOC703259, CLIC3, BSND, CLCN2, CLCN1

Further genes annotated to more specific terms (49):
ANO10, ANO3, ANO4, ANO5, ANO6, ANO7, ANO8, AQP6, BEST1, BEST2, BEST3, BEST4, CLCC1, CLIC6, GABRB1, GABRB2, GABRB3, GABRD, GABRP, GABRQ, GABRR1, GABRR2, GABRR3, GLRA4, KCNK1,
LOC100425888, LRRC8A, MFSD8, OSTM1, P2RY4, SLC12A8, SLC12A9, SLC1A1, SLC1A3, SLC26A1, SLC26A10, SLC26A11, SLC26A2, SLC26A3, SLC26A4, SLC26A5, SLC4A2, SLC4A8, SLC4A9, SLC6A1, SLC6A2, TMC4, TTYH2, VWF

Identifier: GO:0006821
Parent terms: is a monoatomic anion transport; is a inorganic anion transport
Child terms with annotated genes: transepithelial chloride transport (6); chloride transmembrane transport (95)
